GO term: mevalonate kinase activity
Species: Mus musculus
Database: Gene Ontology annotations
Description: Catalysis of the reaction: (R)-mevalonate + ATP = (R)-5-phosphomevalonate + ADP + 2 H+.
Identifier: GO:0004496
Parent terms: is a kinase activity; is a phosphotransferase activity, alcohol group as acceptor
Aspect: molecular function
Evidence codes: IBA biological aspect of ancestor; IDA direct assay; IEA electronic annotation; IMP mutant phenotype; ISO sequence orthology; ISS sequence or structural similarity

Genes annotated directly (1):
- Mvk (mevalonate kinase): enables, IDA PMID:11792727; IMP PMID:18008182; IMP (part of isopentenyl diphosphate biosynthetic process, mevalonate pathway; occurs in cytosol) PMID:36189795; IEA; 3 more
